# TUBGCP4

Organism: Homo sapiens
Source: Enrichr library BioPlex 2017
Set type: proteins that physically interact with the named protein or belong to its complex
Resource: http://bioplex.hms.harvard.edu/

Genes (15):
- APLNR (apelin receptor)
- BTRC (beta-transducin repeat containing E3 ubiquitin protein ligase)
- FBXW11 (F-box and WD repeat domain containing 11)
- FPR2 (formyl peptide receptor 2)
- LGALS3BP (galectin 3 binding protein)
- MZT1 (mitotic spindle organizing protein 1)
- MZT2B (mitotic spindle organizing protein 2B)
- OPRM1 (opioid receptor mu 1)
- PDCD1 (programmed cell death 1)
- PRICKLE3 (prickle planar cell polarity protein 3)
- TOR1AIP2 (torsin 1A interacting protein 2)
- TUBG2 (tubulin gamma 2)
- TUBGCP5 (tubulin gamma complex component 5)
- TXNDC12 (thioredoxin domain containing 12)
- VSIG1 (V-set and immunoglobulin domain containing 1)
